Organism: Danio rerio
Source: Alliance of Genome Resources disease annotations
Evidence codes: IEA electronic annotation

Associated genes (3):
- tmem67 (transmembrane protein 67): implicated via orthology, IEA based on TMEM67 (Hsa)
- cc2d2a (coiled-coil and C2 domain containing 2A): implicated via orthology, IEA based on CC2D2A (Hsa)
- rpgrip1l (RPGRIP1 like): implicated via orthology, IEA based on RPGRIP1L (Hsa)

Disease: COACH syndrome
A syndrome characterized by autosomal recessive inheritance of cerebellar vermis hypo/aplasia, oligophrenia, ataxia, ocular coloboma, and hepatic fibrosis that has material basis in homozygous or compound heterozygous mutation in one of 3 genes (TMEM67, CC2D2A, RPGRIP1L).
Identifier: DOID:0111589
Synonyms: cerebellar vermis hypo-aplasia, oligophrenia, ataxia congenital, coloboma, and hepatic fibrosis; cerebellar vermis hypo-aplasia, oligophrenia, congenital ataxia, ocular coloboma, and hepatic fibrosis; Gentile syndrome; Joubert syndrome with congenital hepatic fibrosis; Joubert syndrome with hepatic defect; JS-H
Parent terms: is a autosomal recessive disease; is a coloboma; is a cholestasis; is a syndrome; is a liver disease; is a Ataxia; is a Multiple Abnormalities
